# IVIC syndrome

Organism: Homo sapiens
Source: Rat Genome Database disease ontology annotations
Evidence codes: EXP inferred from experiment; IAGP association of genotype and phenotype

A syndrome characterized by radial ray defect of variable severity, mixed congenital hearing loss, mild thrombocytopenia, and external ophthalmoplegia that has material basis in heterozygous mutation in the SALL4 gene on chromosome 20q13.2.

Genes annotated directly (1):
- SALL4 (spalt like transcription factor 4): EXP from CTD; IAGP from ClinVar; IAGP from OMIM; 1 more

Identifier: DOID:0111381
Synonyms: Instituto Venezolano de Investigaciones Cientificas syndrome; oculo-oto-radial syndrome; oculootoradial syndrome; OORS; radial ray defects, hearing impairment, external ophthalmoplegia, and thrombocytopenia
Parent terms: is a autosomal dominant disease; is a imperforate anus; is a thrombocytopenia; is a syndrome; is a ophthalmoplegia; is a Congenital Hand Deformities; is a Bilateral Hearing Loss
